Organism: Rattus norvegicus
Source: MSigDB C2, Enrichment Map gene sets
Note: members projected from human orthologs

Genes (54):
Cd14, Cd81, Col11a1, Col11a2, Col18a1, Col1a1, Col1a2, Col2a1, Col3a1, Col4a1, Col4a3, Col4a5, Col5a1, Col5a2, Col6a2, Cspg4, F13a1, Fbn1, Fga, Fgb, Fgg, Fn1, Igsf8, Itga1, Itga11,
Itga2, Itga3, Itga4, Itga5, Itga6, Itga7, Itga8, Itga9, Itgav, Itgb1, Jam2, Lama1, Lama2, Lama3, Lama4, Lama5, Lamb1, Lamb2, Lamb3, Lamc1, Lamc2, Mdk, Plau, Spp1, Tgm2,
Thbs2, Vcam1, Vegfa, Vtn

Pathway: PID_INTEGRIN1_PATHWAY
